Organism: Homo sapiens
Source: Harmonizome dataset COMPARTMENTS Curated Protein Localization Evidence Scores
Set type: cellular component
Association: protein-cellular component associations by integrating evidence from manual literature curation
Measurement: association by literature curation

Genes (35):
PLCD3, RAB21, FSD1, RACGAP1, ECT2, PLEKHG6, PITPNM1, RAB11A, RAB11B, RDX, RAB11FIP3, RAB11FIP4, MYH10, PPP1CC, MYH9, PKN2, PKN1, PLK4, RALA, ZFYVE19, STAMBP, ITGB1, RHOC, RHOB, MASTL,
SSH1, NDE1, MYLK, CEP55, MEN1, SEPTIN12, OR2A4, SPIRE2, NF2, PSTPIP1

Gene list: cell surface furrow
A furrow that may be found on the cell surface. Examples are the cleavage furrow observed during cytokinesis in animal cells, and the cingulum and sulcus found in some dinoflagellates. (Gene Ontology, GO_0097610)
